Organism: Rattus norvegicus
Source: Rat Genome Database Pathway Ontology annotations
Evidence codes: IMP mutant phenotype; ISO sequence orthology; TAS traceable author statement

Genes annotated directly (8):
- Acvr1 (activin A receptor type 1): TAS PMID:12770730; ISO from PID
- Acvr1b (activin A receptor type 1B): IMP PMID:17040568; TAS PMID:12770730
- Acvr2a (activin A receptor type 2A): TAS PMID:12770730
- Acvr2b (activin A receptor type 2B): TAS PMID:12770730
- Acvrl1 (activin A receptor like type 1): TAS PMID:12770730; ISO from PID
- Fkbp1a (FKBP prolyl isomerase 1A): ISO from PID
- Smad2 (SMAD family member 2): TAS PMID:12770730
- Smad3 (SMAD family member 3): TAS PMID:12770730

Pathway: activin signaling pathway
Activins are members of the TGF-beta superfamily of growth factors. The pathway plays important roles in embryonic development, inflammation and reproductive biology. Deregulation of activin signaling contributes to a number of pathological conditions.
Identifier: PW:0000331
Parent terms: is a transforming growth factor-beta superfamily mediated signaling pathway; is a signaling pathway pertinent to development
